Organism: Caenorhabditis elegans
Source: WormEnrichr library Coexpression Predicted GO Biological Process 2018
Set type: genes predicted for the term from their co-expression with genes already linked to it

Genes (159):
lin-45, C24F3.2, nuaf-7, hmp-2, F52C6.3, gex-3, fem-1, apc-1, smgl-2, pup-2, spsb-2, syx-16, orc-1, top-2, cids-2, npp-3, lat-1, nos-3, unc-71, prp-8, exo-1, spr-5, glp-1, zyg-9, trr-1,
lem-4, R05D3.8, pign-1, fsn-1, hcp-2, apc-17, srgp-1, rsa-2, szy-20, polk-1, icp-1, wee-1.3, ect-2, xpo-1, pig-1, cdk-11.1, inx-14, lsy-12, npp-21, klp-19, dcap-2, spdl-1, cic-1, F26F4.8, swd-2.2,
toca-2, ubr-5, tpxl-1, ced-4, athp-2, dscc-1, ints-2, fntb-1, lin-13, ulp-2, pold-1, piga-1, trm-1, ani-2, plk-1, cogc-8, mes-6, cdk-8, dog-1, capg-1, vps-51, mtg-1, dna-2, fan-1, hcp-4,
sur-2, madf-8, rtel-1, pms-2, npp-16, mes-4, mafr-1, gck-1, pole-1, wnk-1, ntl-2.2, rha-1, nop-1, eor-1, polq-1, tbck-1, tag-124, mre-11, skpt-1, mcd-1, hyls-1, gon-4, sac-2, mel-28, gla-3,
scc-1, gly-14, cdt-1, enu-3.2, zeel-1, nos-1, wht-2, rrf-3, npp-9, pir-2, npp-10, nrde-1, ntl-9, fbxl-2, ears-2, nkcc-1, div-1, cec-3, cyk-4, ztf-3, snpc-1.1, cacn-1, msh-6, him-1, T12C9.7,
cel-1, puf-8, cogc-2, scc-3, msh-5, phf-10, mix-1, sna-1, ama-1, isw-1, glh-2, aap-1, smu-1, sws-1, unc-39, lex-1, mat-1, szy-4, ruvb-1, Y55F3AM.9, wapl-1, K12D12.5, snrp-200, nmy-2, hcp-1,
aars-1, npp-8, fbf-1, smc-4, natc-1, clk-2, spd-2, rcor-1, dcr-1

Gene set: protein localization to actomyosin contractile ring (GO:1990179)
